Organism: Rattus norvegicus
Source: Rat Genome Database, Mammalian Phenotype annotations

Genes whose perturbation gives this phenotype (2):
- Ghrhr (growth hormone releasing hormone receptor): PMID:12161265
- Cntnap2 (contactin associated protein 2): PMID:28364455

Further genes annotated to more specific terms (2):
- Grin2b (glutamate ionotropic receptor NMDA type subunit 2B)
- Nlgn3 (neuroligin 3)

Phenotype: abnormal sleep pattern
deviation from the normal wake/sleep cycle
Identifier: MP:0001501
Parent terms: is a abnormal sleep behavior
Child terms with annotated genes: abnormal paradoxical sleep pattern (2); abnormal non-rapid eye movement sleep pattern (2)
